negative regulation of extracellular matrix organization
Gallus gallus, Gene Ontology annotations

Any process that stops, prevents or reduces the frequency, rate or extent of extracellular matrix organization.

Identifier: GO:1903054
Synonyms: down regulation of extracellular matrix organisation; down regulation of extracellular matrix organization; down-regulation of extracellular matrix organisation; down-regulation of extracellular matrix organization; downregulation of extracellular matrix organisation; downregulation of extracellular matrix organization
Parent terms: is a negative regulation of cellular component organization; is a regulation of extracellular matrix organization
Regulates: negatively regulates extracellular matrix organization
Child terms with annotated genes: negative regulation of extracellular matrix constituent secretion (1); negative regulation of extracellular matrix disassembly (3); negative regulation of collagen fibril organization (4)
Aspect: biological process
Evidence codes: IEA electronic annotation

Genes annotated directly (1):
- FAP (fibroblast activation protein alpha): involved in, IEA

Further genes annotated to more specific terms (7):
CHADL, CRTAP, GDPD2, NOTCH1, P3H1, PPIB, TIMP3
